mood disorder
Homo sapiens, Alliance of Genome Resources disease annotations

A cognitive disorder that involves a disturbance in mood as the predominant underlying feature.

Identifier: DOID:3324
Synonyms: affective disorder; affective disorders; episodic mood disorder; mood disorders
Parent terms: is a cognitive disorder
Child terms with annotated genes: depressive disorder (190); bipolar disorder (64)
Evidence codes: IAGP association of genotype and phenotype; IEA electronic annotation; IEP expression pattern

Associated genes (8):
- BDNF (brain derived neurotrophic factor): marker, IEP PMID:34078872
- AVPR1B (arginine vasopressin receptor 1B): implicated, IAGP PMID:23962971
- SAT1 (spermidine/spermine N1-acetyltransferase 1): implicated, IAGP PMID:21152090
- HCN1 (hyperpolarization activated cyclic nucleotide gated potassium channel 1): implicated via orthology, IEA based on Hcn1 (Rno)
- C3 (complement C3): marker, IEP PMID:17321106
- RARA (retinoic acid receptor alpha): marker, IEP PMID:19596122
- NR3C1 (nuclear receptor subfamily 3 group C member 1): implicated via orthology, IEA based on nr3c1 (Dre)
- POLG (DNA polymerase gamma, catalytic subunit): implicated via orthology, IEA based on Polg (Mmu)

Shown not to apply (2):
- ADCY9 (adenylate cyclase 9): not implicated, IAGP PMID:11840511
- AVPR1B : not implicated, IAGP PMID:23962971

Further genes annotated to more specific terms (233):
HIPK3, BMAL1, CYP1A2, DISC1, RELN, PAWR, HSPA1L, CS, ABAT, CHRNA3, SLC6A4, NRG1, RBFOX2, PPP1R1B, CRHR1, DAOA, GRN, GALNTL6, TPH1, ESR2, ETV1, DDC, FADD, HTR1A, CYP2B6,
CRHR2, SNCG, HTR2A, REN, CAMK2A, NCAM1, OPRK1, GALNT10, XIRP2, HDAC5, COMT, IL1B, NOS1, RGS7, RAPH1, PRL, TPH2, XBP1, CHAT, GRIK3, GABRA3, MFN2, DCC, NDUFB7, MC4R,
NGFR, MC1R, CNTNAP2, HTR3B, GAD2, LHX9, S100B, PDE4D, IL5, GRIA3, ADCY3, ALG9, CYP2D7, TNFRSF11B, TENT5A, L1CAM, HIPK1, CPLX3, CTNND2, UQCRB, BECN1, FKBP5, S100A10, GSK3B, MED12,
VWF, ERBB4, ATOSB, IL6R, GRIA4, CREB1, RBFOX3, ARRB1, IL3, ADIPOQ, GABRA5, CYP3A5, GDNF, NEO1, PDE4C, NPY, CADM1, AKT1, PDE4B, LBP, MARCKS, NOS1AP, CHRNB3, CDK5, SLC5A7,
NGF, GCH1, PTEN, MAPK1, NTS, STK33, MORC1, GABRD, GNB3, ETV4, NPY2R, TLR7, KMO, MBL2, SLC35D1, CYP2D6, RNF103, RGS6, TTK, CRP, CRHBP, SSTR5, SLC18A1, IMPA2, GATA2,
LHX2, BCL2L1, RAP1GAP, CCL2, IGSF9B, SNCA, CRH, SLC35D2, PTGS1, GATA1, IL10, IGSF9, GAD1, GRIN2B, IL1RN, PDYN, HLA-DRA, HTR1B, CYP3A43, OXTR, GPM6A, CPLX2, GRIK1, OPRM1, PLA2G2A,
GPX1, DRD5, SYN1, SLC6A2, GRIN2A, CRTC1, HSPA1A, NTRK2, CDC42, ATP5PD, PSME1, BRD1, DGKA, CYP2C18, MT-ND1, ADRA2A, APOA4, CPLX1, PDE4A, JUN, GPX3, CLOCK, NPY1R, GPM6B, CHRNB4,
TBX3, ATP1A3, PTGS2, DRD2, CAT, KAT6B, ADCY2, EIF4B, FOS, APOA1, ETV5, DUSP1, GABRB1, SERPINE1, HTR2C, CA1, PLP1, ANK3, NEFL, BRSK1, PDPK2P, DRD1, GRIK2, LHX8, LHX6,
BRSK2, IGF1, PREP, RBFOX1, TBX2, CPLX4, GRIA1, GRIA2, CALM2, FOXP2, NPPC, PER3, PANX1, BAX, NDUFS7, CALHM2, FOSB, SYNE1, HAP1, HIPK2, SRSF3, PDPK1, TH, CYP2E1, CHRM2,
DBH, NQO1, LINC02210-CRHR1, TREM1, CDK5R1, PCLO, HIPK4, IL6
